Saccharolobus islandicus REY15A: curated Gene Ontology annotations
Source: UniProt-GOA
Evidence codes: EXP inferred from experiment; IDA direct assay; ISS sequence or structural similarity

3'-5' DNA helicase activity (molecular function, GO:0043138)
- hel308 (ATP-dependent DNA helicase Hel308): enables, EXP PMID:29846688

5'-3' DNA helicase activity (molecular function, GO:0043139)
- hel308: enables, EXP PMID:29846688

ATP hydrolysis activity (molecular function, GO:0016887)
- hel308: enables, EXP PMID:29846688
- pina (Holliday junction branch migration ATPase PINA): enables, EXP PMID:28238763
- MCM (Minichromosome maintenance protein MCM): enables, EXP PMID:27821767

crossover junction DNA endonuclease activity (molecular function, GO:0008821)
- hjc (Crossover junction endodeoxyribonuclease Hjc): enables, IDA PMID:28238763
- hje (Crossover junction endodeoxyribonuclease Hje): enables, ISS

four-way junction helicase activity (molecular function, GO:0009378)
- pina: enables, IDA PMID:28238763

protein-lysine N-methyltransferase activity (molecular function, GO:0016279)
- SiRe_1449 (Protein-lysine N-methyltransferase): enables, IDA PMID:23086207
